Organism: Homo sapiens
Source: ChEA3 tissue library, heart
Content: genes co-expressed with the factor in samples of this tissue

Co-expressed genes (300):
CIRSR, CDC50B, MAP3K13, SACK1F, TMEM101, IL17RB, POU6F2, LRRTM4, FBXO48, UTP11, NOX5, MUTYH, TICRR, AFG3L2P1, HOXC6, RP11-76E16.2, RP11-434D2.9, CTD-2086L14.1, RAD51AP1P1, OR2Z1, TATDN2P1, PPIAP7, TMEM156, MUCL3, MUC6,
POU2F2, SEC14L2, TM4SF4, DUT, HSPA7, RP11-566K19.9, C1QTNF7, MYO1H, PRPH, DEFA1, RSPH6A, SLC27A2, UBXN1, CCNO, TTC23, TUT1, FAM174C, RTEL1-TNFRSF6B, HDHD3, ST8SIA5, ZNF831, GPRASP1, MPPED2, EFCAB12, TTPAL,
KLHL6, CNGB1, AK9, HPS5, SMG1P7, AFF3, FAM20A, ATAD3B, DMKN, SNUPN, PRSS2, TG, HABP2, PSMD10P3, MTCL1, DBT, DNAJC1, DSC3, KBTBD11, HEBP2, ERLIN2, ZNF366, ARHGEF18, DIP2C-AS1, MYO16,
FAF1, TVP23B, RP11-1212A22.4, RIPK1, SMARCAL1, MYO10, RP11-466J24.1, C10orf90, FERRY3, PRPF3, SH3PXD2B, CFAP97, TGFB3, ITGA4, WDR3, GTF2F1, MARCHF4, C1GALT1P1, AC110926.4, DNASE1, ZCCHC3, APOBR, REEP1, CACNA1I, ALOXE3,
NEU3, AP3M1, NEK4, MICALL1, HSBP1, SESN3, LARP7P3, AC008072.1, CCDC144NL, PRSS59P, ADPRS, RP13-582O9.6, NADSYN1, ANKRD13D, TOR4A, NSD1, ICAM5, RP11-506B6.5, U66059.29, WWP2, METTL22, ZNF605, PRSS22, PSKH1, GOLGA6C,
DIO2, DMWD, PKD1, HLF, OPN4, GATA3, ZNF671, TTC6, RPS19, PKHD1L1, AKIRIN2, PRSS3, AGBL4, EME1, ACSM2A, ACSM2B, S100Z, ADH1A, H3-3B, OTUD7B, FOXQ1, PSMC1P10, DMRTA2, HOXA13, B3GNT4,
APOC1P1, RP11-758I14.3, RP11-290O12.1, GOLGA6L4, GSTA3, CAPN10, MTATP8P1, CIMIP2A, REXO1L6P, CLDN10, POU5F1B, RSPH9, NACA4P, CCDC74BP1, RSPO2, RPL23AP61, ATP12A, TAP2, AC009245.3, FSCN3, CAPN12, RPL23AP57, ATP6V1C2, SH2D7, RPL23AP38,
SLC9A8, CTB-96E2.2, DEGS2, RP11-341N2.5, RP11-312J18.5, MED15P9, MMACHC, FOXP3, CRH, TTC22, RP11-356M20.2, RNASEK-C17orf49, ERN2, RAG2, TFAP2A, CNTD1, GPR37L1, E2F7, PITX1, GTF2E2, RPL23AP31, SLC19A1, S100A14, SASH1, GTF2IRD1P1,
DOC2A, PRAC1, CCDC152, PABPC3, CPN1, NEUROD1, TMEM92, RP11-179A10.2, DDTL, AP000568.2, RP11-468E2.2, CST4, GATC, HPCA, FAM228B, RPL10AP6, CMTM7, FGFR2, RPS27A, EIF5AL1, GPR83, CTD-2192J16.22, CXCL14, GS1-309P15.4, RPL31P11,
P2RX5-TAX1BP3, RAD9A, GPR87, CLDN22, RPS28, ZBED2, RPS2P7, RPS23, CENATAC, SYCE1L, SLC30A8, CATSPERH, KMO, RPL37A, CLEC1B, MAGEA3, NKAIN4, RP1-292B18.1, RP11-350G24.2, P2RY11, RPS14, DLX5, SNX22, BRF2, B3GAT2,
HPGD, PCMTD1P7, CYP3A5, DMRT1, CENPW, SNRPF, DEFA6, RPL12P13, RPL17-C18orf32, C1orf56, NAP1L1P3, KLLN, UNC93A, LDLRAD2, GS1-393G12.13, CLUL1, DTNA, STAB2, HMGN1P38, EGFL8, RPLP1, GRIN3B, RPL21P134, RP11-529J17.3, XAGE2,
SNX6P1, PDZD7, FIMP1, SPOCK2, EGFL6, PPIAP25, RPS2P55, RP1-296G17.3, NUCKS1P1, RP5-928E24.4, SNRPB2, RIMS2, CABP7, RP11-5P22.1, RPL36A, CELF4, HOXD13, EPSTI1, PROSER2, OTX2, PCDHA5, FGF20, TBCA, GCC1, AGBL5

Transcription factor: FOXA2 (forkhead box A2)
